Organism: Homo sapiens
Source: Human Phenotype Ontology gene annotations

Genes with this phenotype in their diseases (42):
- PIGA (phosphatidylinositol glycan anchor biosynthesis class A): multiple congenital anomalies-hypotonia-seizures syndrome 2 (OMIM:300868, 1/1)
- PSEN1 (presenilin 1): semantic dementia (OMIM:600274); Pick disease (OMIM:172700)
- DNMT1 (DNA methyltransferase 1): Autosomal dominant cerebellar ataxia-deafness-narcolepsy syndrome (ORPHA:314404, occasional)
- BRAT1 (BRCA1 associated ATM activator 1): neonatal-onset encephalopathy with rigidity and seizures (OMIM:614498)
- MAPT (microtubule associated protein tau): semantic dementia (OMIM:600274); supranuclear palsy, progressive, 1 (OMIM:601104); Pick disease (OMIM:172700); 1 more
- DNM1L (dynamin 1L): encephalopathy, lethal, due to defective mitochondrial peroxisomal fission 1 (OMIM:614388, 1/1)
- ATXN2 (ataxin 2): late-onset Parkinson disease (OMIM:168600)
- SCO2 (synthesis of cytochrome C oxidase 2): cardioencephalomyopathy, fatal infantile, due to cytochrome c oxidase deficiency 1 (OMIM:604377, 2/2)
- C9orf72 (C9orf72-SMCR8 complex subunit): frontotemporal dementia and/or amyotrophic lateral sclerosis 1 (OMIM:105550)
- POLG (DNA polymerase gamma, catalytic subunit): mitochondrial DNA depletion syndrome 4a (OMIM:203700)
- ADH1C (alcohol dehydrogenase 1C (class I), gamma polypeptide): late-onset Parkinson disease (OMIM:168600)
- VAPB (VAMP associated protein B and C): amyotrophic lateral sclerosis type 8 (OMIM:608627)
- NR4A2 (nuclear receptor subfamily 4 group A member 2): late-onset Parkinson disease (OMIM:168600)
- PDYN (prodynorphin): spinocerebellar ataxia type 23 (OMIM:610245)
- TBP (TATA-box binding protein): late-onset Parkinson disease (OMIM:168600); Spinocerebellar ataxia type 17 (ORPHA:98759, frequent); spinocerebellar ataxia type 17 (OMIM:607136)
- ZNHIT3 (zinc finger HIT-type containing 3): PEHO syndrome (OMIM:260565)
- PSAP (prosaposin): combined PSAP deficiency (OMIM:611721)
- GRN (granulin precursor): GRN-related frontotemporal lobar degeneration with Tdp43 inclusions (OMIM:607485)
- PRNP (prion protein (Kanno blood group)): Inherited Creutzfeldt-Jakob disease (ORPHA:282166, frequent); fatal familial insomnia (OMIM:600072)
- ATXN8OS (ATXN8 opposite strand lncRNA): late-onset Parkinson disease (OMIM:168600)
- BSCL2 (BSCL2 lipid droplet biogenesis associated, seipin): Progressive encephalopathy-severe neurodegeneration-lipodystrophy syndrome (ORPHA:363400, occasional); severe neurodegenerative syndrome with lipodystrophy (OMIM:615924)
- JKAMP (JNK1/MAPK8 associated membrane protein): neurodevelopmental disorder with seizures and impaired intellectual and language development (OMIM:621533, 1/1)
- SNCAIP (synuclein alpha interacting protein): late-onset Parkinson disease (OMIM:168600)
- CHMP2B (charged multivesicular body protein 2B): frontotemporal dementia and/or amyotrophic lateral sclerosis 7 (OMIM:600795)
- ATXN3 (ataxin 3): late-onset Parkinson disease (OMIM:168600)
- NARS2 (asparaginyl-tRNA synthetase 2, mitochondrial): combined oxidative phosphorylation defect type 24 (OMIM:616239)
- FUS (FUS DNA/RNA binding protein): amyotrophic lateral sclerosis type 6 (OMIM:608030)
- HTT (huntingtin): Huntington disease (OMIM:143100)
- SLC9A6 (solute carrier family 9 member A6): Christianson syndrome (ORPHA:85278, very frequent); Christianson syndrome (OMIM:300243)
- TBCD (tubulin folding cofactor D): early-onset progressive diffuse brain atrophy-microcephaly-muscle weakness-optic atrophy syndrome (OMIM:617193)
- PLA2G6 (phospholipase A2 group VI): neurodegeneration with brain iron accumulation 2A (OMIM:256600)
- VAC14 (VAC14 component of PIKFYVE complex): Yunis-Varon syndrome (ORPHA:3472, frequent)
- MT-TT (mitochondrially encoded tRNA threonine): late-onset Parkinson disease (OMIM:168600)
- VPS13C (vacuolar protein sorting 13 homolog C): autosomal recessive early-onset Parkinson disease 23 (OMIM:616840, 1/1)
- GBA1 (glucosylceramidase beta 1): late-onset Parkinson disease (OMIM:168600)
- KCNT1 (potassium sodium-activated channel subfamily T member 1): developmental and epileptic encephalopathy, 14 (OMIM:614959)
- CTSF (cathepsin F): neuronal ceroid lipofuscinosis 13 (OMIM:615362, 1/4)
- FIG4 (FIG4 phosphoinositide 5-phosphatase): Yunis-Varon syndrome (ORPHA:3472, frequent)
- CSF1R (colony stimulating factor 1 receptor): leukoencephalopathy, diffuse hereditary, with spheroids 1 (OMIM:221820)
- SERPINI1 (serpin family I member 1): familial encephalopathy with neuroserpin inclusion bodies (OMIM:604218)
- CTSD (cathepsin D): neuronal ceroid lipofuscinosis 10 (OMIM:610127)
- NPC1 (NPC intracellular cholesterol transporter 1): Niemann-Pick disease, type C1 (OMIM:257220)

Phenotype: Neuronal loss in central nervous system
Identifier: HP:0002529
Synonyms: Loss of brain cells; Neuronal loss; Neuronal loss in CNS
Parent terms: is a Atrophy/Degeneration affecting the central nervous system
